Disease: congenital myasthenic syndrome 4A
Species: Xenopus tropicalis
Database: Alliance of Genome Resources disease annotations
Description: A congenital myasthenic syndrome characterized by postsynaptic neuromuscular junction defects, early-onset progressive muscle weakness, and prolonged opening and activity of the acetylcholine receptor channel that has material basis in heterozygous or rarely biallelic mutation in the CHRNE gene on chromosome 17p13.
Identifier: DOID:0110678
Synonyms: CMS1A1; CMS4A; CMS Ia1; congenital myasthenic syndrome 4A, slow-channel; Congenital Myasthenic Syndrome Type Ia1; congenital myasthenic syndrometype Ia1
Parent terms: is a autosomal dominant disease; is a autosomal recessive disease; is a congenital myasthenic syndrome 4
Evidence codes: IEA electronic annotation

Associated genes (1):
- chrne (cholinergic receptor, nicotinic epsilon): implicated via orthology, IEA based on CHRNE (Hsa), Chrne (Mmu)
